Organism: Saccharomyces cerevisiae S288C
Source: Gene Ontology annotations
Aspect: biological process
Evidence codes: IEA electronic annotation

Genes annotated directly (1):
- ARG3: involved in, IEA

Further genes annotated to more specific terms (4):
- ARG2 (acetyl-CoA:L-glutamate N-acetyltransferase)
- ARG56 (bifunctional acetylglutamate kinase/N-acetyl-gamma-glutamyl-phosphate reductase)
- ARG7 (glutamate N-acetyltransferase)
- ARG8 (acetylornithine transaminase)

GO term: ornithine metabolic process
The chemical reactions and pathways involving ornithine, an amino acid only rarely found in proteins, but which is important in living organisms as an intermediate in the reactions of the urea cycle and in arginine biosynthesis.
Identifier: GO:0006591
Synonyms: ornithine metabolism
Parent terms: is a non-proteinogenic amino acid metabolic process
Child terms with annotated genes: L-ornithine biosynthetic process (4)
